Organism: Homo sapiens
Source: miEAA, GO Annotations indirect mature

microRNAs (65):
hsa-let-7b-5p, hsa-miR-106a-5p, hsa-miR-106b-5p, hsa-miR-1199-5p, hsa-miR-1226-3p, hsa-miR-1250-3p, hsa-miR-125a-5p, hsa-miR-125b-5p, hsa-miR-128-3p, hsa-miR-142-5p, hsa-miR-149-5p, hsa-miR-153-5p, hsa-miR-17-5p, hsa-miR-193b-3p, hsa-miR-196b-3p, hsa-miR-20a-5p, hsa-miR-20b-5p, hsa-miR-2276-5p, hsa-miR-2277-3p, hsa-miR-26b-5p, hsa-miR-302a-3p, hsa-miR-302b-3p, hsa-miR-302c-3p, hsa-miR-302d-3p, hsa-miR-302e,
hsa-miR-3163, hsa-miR-320a-3p, hsa-miR-330-5p, hsa-miR-331-3p, hsa-miR-3609, hsa-miR-372-3p, hsa-miR-373-3p, hsa-miR-423-3p, hsa-miR-4319, hsa-miR-4536-3p, hsa-miR-455-3p, hsa-miR-4796-3p, hsa-miR-484, hsa-miR-512-3p, hsa-miR-519d-3p, hsa-miR-520a-3p, hsa-miR-520b-3p, hsa-miR-520c-3p, hsa-miR-520d-3p, hsa-miR-520d-5p, hsa-miR-520e-3p, hsa-miR-524-5p, hsa-miR-526b-3p, hsa-miR-548ah-5p, hsa-miR-5590-3p,
hsa-miR-595, hsa-miR-6082, hsa-miR-615-3p, hsa-miR-642a-5p, hsa-miR-6515-3p, hsa-miR-6734-3p, hsa-miR-6751-3p, hsa-miR-6801-3p, hsa-miR-6807-5p, hsa-miR-6810-3p, hsa-miR-6892-3p, hsa-miR-8075, hsa-miR-877-3p, hsa-miR-92a-3p, hsa-miR-93-5p

microRNA set: fructose-6-phosphate binding (GO:0070095)
